Organism: Homo sapiens
Source: Harmonizome dataset GO Biological Process Annotations 2023
Set type: biological process
Association: gene-biological process associations from curated gene annotations
Measurement: association by literature curation

Genes (36):
- ANXA1 (annexin A1)
- ARID5B (AT-rich interaction domain 5B)
- AURKA (aurora kinase A)
- CCDC39 (coiled-coil domain 39 molecular ruler complex subunit)
- CCDC40 (coiled-coil domain 40 molecular ruler complex subunit)
- CDK5RAP3 (CDK5 regulatory subunit associated protein 3)
- CEBPA (CCAAT enhancer binding protein alpha)
- CEBPB (CCAAT enhancer binding protein beta)
- CEBPG (CCAAT enhancer binding protein gamma)
- CITED2 (Cbp/p300 interacting transactivator with ED-rich tail 2)
- COBL (cordon-bleu WH2 repeat protein)
- DNAAF1 (dynein axonemal assembly factor 1)
- E2F7 (E2F transcription factor 7)
- E2F8 (E2F transcription factor 8)
- GFER (growth factor, augmenter of liver regeneration)
- IL6 (interleukin 6)
- LSR (lipolysis stimulated lipoprotein receptor)
- MET (MET proto-oncogene, receptor tyrosine kinase)
- NF1 (neurofibromin 1)
- NKX2-8 (NK2 homeobox 8)
- NPHP3 (nephrocystin 3)
- PCK1 (phosphoenolpyruvate carboxykinase 1)
- PCK2 (phosphoenolpyruvate carboxykinase 2, mitochondrial)
- PCSK9 (proprotein convertase subtilisin/kexin type 9)
- PHF1 (PHD finger protein 1)
- PKD2 (polycystin 2, transient receptor potential cation channel)
- PRKCSH (PRKCSH beta subunit of glucosidase II)
- PROX1 (prospero homeobox 1)
- TGFBR3 (transforming growth factor beta receptor 3)
- UGT1A10 (UDP glucuronosyltransferase family 1 member A10)
- UGT1A7 (UDP glucuronosyltransferase family 1 member A7)
- UGT1A8 (UDP glucuronosyltransferase family 1 member A8)
- UGT1A9 (UDP glucuronosyltransferase family 1 member A9)
- WNT4 (Wnt family member 4)
- XBP1 (X-box binding protein 1)
- ZIC3 (Zic family zinc finger 3)

Gene set: liver development
The process whose specific outcome is the progression of the liver over time, from its formation to the mature structure. The liver is an exocrine gland which secretes bile and functions in metabolism of protein and carbohydrate and fat, synthesizes substances involved in the clotting of the blood, synthesizes vitamin A, detoxifies poisonous substances, stores glycogen, and breaks down worn-out erythrocytes. (Gene Ontology, GO_0001889)
Link: http://amigo.geneontology.org/amigo/term/GO_0001889
